Set: regulation of organelle organization (GO:0033043)
Species: Caenorhabditis elegans
Database: WormEnrichr library GO Biological Process AutoRIF Predicted zscore
Set type: genes predicted for the term from their co-expression with genes already linked to it

Genes (200):
ama-1, ani-1, apc-17, apr-1, arid-1, athp-1, athp-2, atm-1, attf-3, B0511.12, bltp-2, brf-1, C32D5.10, C50B6.3, C50F2.2, cam-1, cand-1, capg-1, cbp-1, ccr-4, cdh-4, ced-9, cfp-1, cip-2A, citk-1,
citk-2, cmtr-1, cnk-1, coh-1, crml-1, csk-1, dcap-2, depd-5, dgk-4, dhhc-8, dock-11, dpy-28, efl-1, emb-5, ergo-1, evl-14, F12F6.1, F41H10.3, F54B3.1, fnip-2, gld-4, gldi-3, glp-1, gon-4, gsox-1,
H05C05.1, hat-1, hcp-1, hcp-6, hex-3, him-1, hira-1, hmp-2, hrpr-1, hrpu-1, hsr-9, icp-1, ifet-1, imb-2, imb-3, ints-1, ints-3, isw-1, jmjd-2, kin-18, kin-4, lat-1, let-363, let-418, let-711,
let-765, lex-1, lin-13, lin-36, lin-38, M03C11.3, maco-1, magu-1, mask-1, math-33, mcd-1, mcm-2, mcm-3, mcm-4, mcm-7, mel-28, mep-1, mes-4, met-2, mig-38, mrck-1, mtm-3, nasp-2, npp-10, npp-12,
npp-14, npp-21, npp-3, npp-5, npp-6, npp-7, npp-8, par-3, par-4, pbrm-1, phf-10, picd-1, pig-1, pis-1, plx-1, pold-1, pole-1, ppm-1.D, pqe-1, pqn-20, pqn-59, pqn-65, pqn-87, prp-8, R10E4.11,
rbc-2, rbm-12, rbm-26, rga-4, rgr-1, rict-1, rif-1.1, rig-4, rpb-2, sam-10, sas-1, sax-2, sax-7, scc-1, scc-2, scc-3, sdc-1, sftb-1, sin-3, sinh-1, smc-3, smc-4, smrd-1, snf-6, snrp-200,
soap-1, sop-3, spin-4, spr-5, spt-16, spt-5, src-1, srgp-1, ssl-1, sumv-1, sup-17, sur-2, swsn-4, T24B8.7, taf-1, taf-6.2, tam-1, ten-1, tftc-1, tim-1, tlk-1, tmem-131, top-2, tra-2, trcs-2,
tres-1, trr-1, tsct-2, ubr-5, ulp-2, unc-40, unc-71, vab-1, vps-50, W04A8.6, wnk-1, wve-1, xpo-1, Y48G1C.8, Y50D7A.8, Y71G12B.13, Y77E11A.7, Y79H2A.3, Y92H12BR.3, zen-4, zfr-1, ZK524.4, ZK688.5, ztf-20, zyg-9
